resistance to chemicals: decreased (calcium dichloride | cyclosporin A)
Saccharomyces cerevisiae S288C, Saccharomyces Genome Database phenotype annotations

Parent terms: is a resistance to chemicals: decreased

Genes whose perturbation gives this phenotype (1):
- VCX1 (Vcx1p): null, classical genetics, hypersensitivity to calcium stress at 0.4 M CaCl2 only occurs in presence of 100 µg/ml cyclosporine  PMID:30665402
